visceral serous pericardium development
Rattus norvegicus, Gene Ontology annotations

The progression of the visceral serous pericardium from its formation to the mature structure. The visceral serous pericardium is the inner layer of the pericardium.

Identifier: GO:0061032
Synonyms: epicardium development
Parent terms: is a animal gross anatomical part developmental process; part of pericardium development
Aspect: biological process
Evidence codes: ISO sequence orthology; ISS sequence or structural similarity

Genes annotated directly (2):
- Hand2 (heart and neural crest derivatives expressed 2): acts upstream of or within, ISO
- Wt1 (WT1 transcription factor): involved in, ISS; ISO
